Hyperandrogenism
Homo sapiens, DisGeNET, all sources

UMLS: C0206081
Class: Disease or Syndrome

Score 0.3 or more (1):
BMPR2

Score 0.1 to 0.3 (3):
PPARG, CYP21A2, SHBG

Score below 0.1, mostly text-mined (104):
- AMH (anti-Mullerian hormone)
- AR (androgen receptor)
- INSR (insulin receptor)
- POMC (proopiomelanocortin)
- CYP17A1 (cytochrome P450 family 17 subfamily A member 1)
- BRD2 (bromodomain containing 2)
- TNF (tumor necrosis factor)
- WNT4 (Wnt family member 4)
- CYP19A1 (cytochrome P450 family 19 subfamily A member 1)
- NR3C1 (nuclear receptor subfamily 3 group C member 1)
- CYP11A1 (cytochrome P450 family 11 subfamily A member 1)
- IL6 (interleukin 6)
- IRS1 (insulin receptor substrate 1)
- RNU1-1 (RNA, U1 small nuclear 1)
- ADRB3 (adrenoceptor beta 3)
- IGF1 (insulin like growth factor 1)
- IGF2 (insulin like growth factor 2)
- PCOS1 (polycystic ovary syndrome 1)
- RARRES2 (retinoic acid receptor responder 2)
- STK11 (serine/threonine kinase 11)
- SULT2A1 (sulfotransferase family 2A member 1)
- TNFRSF1B (TNF receptor superfamily member 1B)
- ADIPOQ (adiponectin, C1Q and collagen domain containing)
- H6PD (hexose-6-phosphate dehydrogenase/glucose 1-dehydrogenase)
- RETN (resistin)
- DENND1A (DENN domain containing 1A)
- AGTR2 (angiotensin II receptor type 2)
- APOA1 (apolipoprotein A1)
- KLK3 (kallikrein related peptidase 3)
- AQP9 (aquaporin 9)
- STS (steroid sulfatase)
- AZGP1 (alpha-2-glycoprotein 1, zinc-binding)
- BMP4 (bone morphogenetic protein 4)
- FOXL2 (forkhead box L2)
- CD36 (CD36 molecule (CD36 blood group))
- CFTR (CF transmembrane conductance regulator)
- CGA (glycoprotein hormones, alpha polypeptide)
- CGB3 (chorionic gonadotropin subunit beta 3)
- CRHBP (corticotropin releasing hormone binding protein)
- CRP (C-reactive protein)
- CYP2B6 (cytochrome P450 family 2 subfamily B member 6)
- DBP (D-box binding PAR bZIP transcription factor)
- ACE (angiotensin I converting enzyme)
- FABP4 (fatty acid binding protein 4)
- FAT1 (FAT atypical cadherin 1)
- FOS (Fos proto-oncogene, AP-1 transcription factor subunit)
- FSHR (follicle stimulating hormone receptor)
- GABPA (GA binding protein transcription factor subunit alpha)
- GATA1 (GATA binding protein 1)
- GDF9 (growth differentiation factor 9)
- GH1 (growth hormone 1)
- CMKLR2 (chemerin chemokine-like receptor 2)
- HSD3B2 (hydroxy-delta-5-steroid dehydrogenase, 3 beta- and steroid delta-isomerase 2)
- HSD11B1 (hydroxysteroid 11-beta dehydrogenase 1)
- HTC2 (hypertrichosis 2 (generalized, congenital))
- IARS1 (isoleucyl-tRNA synthetase 1)
- IL6R (interleukin 6 receptor)
- IL6ST (interleukin 6 cytokine family signal transducer)
- INSL3 (insulin like 3)
- LHCGR (luteinizing hormone/choriogonadotropin receptor)
- LPA (lipoprotein(a))
- MC4R (melanocortin 4 receptor)
- NFE2L2 (NFE2 like bZIP transcription factor 2)
- GNE (glucosamine (UDP-N-acetyl)-2-epimerase/N-acetylmannosamine kinase)
- NPPC (natriuretic peptide C)
- NPR2 (natriuretic peptide receptor 2)
- PIK3CA (phosphatidylinositol-4,5-bisphosphate 3-kinase catalytic subunit alpha)
- PIK3CB (phosphatidylinositol-4,5-bisphosphate 3-kinase catalytic subunit beta)
- PIK3CD (phosphatidylinositol-4,5-bisphosphate 3-kinase catalytic subunit delta)
- PIK3CG (phosphatidylinositol-4,5-bisphosphate 3-kinase catalytic subunit gamma)
- PON1 (paraoxonase 1)
- PTPA (protein phosphatase 2 phosphatase activator)
- RNF6 (ring finger protein 6)
- SOD1 (superoxide dismutase 1)
- SOX9 (SRY-box transcription factor 9)
- UCP2 (uncoupling protein 2)
- UGT2B15 (UDP glucuronosyltransferase family 2 member B15)
- WNT7A (Wnt family member 7A)
- WNT9A (Wnt family member 9A)
- IRS4 (insulin receptor substrate 4)
- AKR1C3 (aldo-keto reductase family 1 member C3)
- IRS2 (insulin receptor substrate 2)
- HDAC3 (histone deacetylase 3)
- SELENBP1 (selenium binding protein 1)
- PAPSS2 (3'-phosphoadenosine 5'-phosphosulfate synthase 2)
- BMP15 (bone morphogenetic protein 15)
- NCOR1 (nuclear receptor corepressor 1)
- SDC3 (syndecan 3)
- LRPPRC (leucine rich pentatricopeptide repeat containing)
- NAMPT (nicotinamide phosphoribosyltransferase)
- SORBS1 (sorbin and SH3 domain containing 1)
- HEY2 (hes related family bHLH transcription factor with YRPW motif 2)
- RAD54B (RAD54 homolog B)
- PYCARD (PYD and CARD domain containing)
- HSD17B7 (hydroxysteroid 17-beta dehydrogenase 7)
- RASD1 (ras related dexamethasone induced 1)
- CCHCR1 (coiled-coil alpha-helical rod protein 1)
- FEM1A (fem-1 homolog A)
- FTO (FTO alpha-ketoglutarate dependent dioxygenase)
- AOPEP (aminopeptidase O (putative))
- CGB5 (chorionic gonadotropin subunit beta 5)
- CGB8 (chorionic gonadotropin subunit beta 8)
- HT (Hashimoto thyroiditis)
- SIX5 (SIX homeobox 5)
